Organism: Arabidopsis thaliana
Source: Gene Ontology annotations
Aspect: biological process
Evidence codes: IBA biological aspect of ancestor; IEA electronic annotation; IGI genetic interaction; IMP mutant phenotype; ISS sequence or structural similarity; TAS traceable author statement

Genes annotated directly (17):
- GPS1 (geranyl diphosphate synthase 1): acts upstream of or within, IMP PMID:21950843 | involved in, IBA
- AT4G19010 (AMP-dependent synthetase and ligase family protein): acts upstream of or within, IMP PMID:24838974 | involved in, IBA
- AT5G57300 (S-adenosyl-L-methionine-dependent methyltransferases superfamily protein): involved in, IBA; IEA
- AT2G03690: involved in, IEA; IBA
- AT1G32220 (NAD(P)-binding Rossmann-fold superfamily protein): involved in, IBA
- AT2G20360 (NAD(P)-binding Rossmann-fold superfamily protein): involved in, IBA
- ABCD1 (peroxisomal ABC transporter 1): acts upstream of or within, IMP PMID:24838974
- AT1G19140: involved in, IEA; IBA
- ABC1 (ABC transporter 1): involved in, IGI with UniProtKB:P27697 PMID:9852956; IBA; IEA
- PPT1 (polyprenyltransferase 1): acts upstream of or within, IGI with SGD:S000005324 PMID:15604701 | involved in, IBA; IEA
- C4H (cinnamate-4-hydroxylase): acts upstream of or within, IMP PMID:24838974
- ndhE (NADH dehydrogenase subunit 4L): acts upstream of or within, TAS PMID:8768377
- LYC (lycopene cyclase): involved in, IBA
- AT3G24200 (FAD/NAD(P)-binding oxidoreductase family protein): involved in, IEA; IBA
- 4CL8 (AMP-dependent synthetase and ligase family protein): acts upstream of or within, IMP PMID:31688904
- EMB2421 (FAD/NAD(P)-binding oxidoreductase family protein): acts upstream of or within, IMP PMID:34626646
- COQ3 (coenzyme Q 3): acts upstream of or within, IGI with SGD:S000005456 PMID:9628017; ISS PMID:9628017 | involved in, IEA; IBA

Shown not to apply (2):
- SPS1 (solanesyl diphosphate synthase 1): involved in, IMP PMID:23913686
- SPS2 (solanesyl diphosphate synthase 2): involved in, IMP PMID:23913686

GO term: ubiquinone biosynthetic process
The chemical reactions and pathways resulting in the formation of ubiquinone, a lipid-soluble electron-transporting coenzyme.
Identifier: GO:0006744
Synonyms: coenzyme Q biosynthesis; coenzyme Q biosynthetic process; ubiquinone anabolism; ubiquinone biosynthesis; ubiquinone formation; ubiquinone synthesis
Parent terms: is a ubiquinone metabolic process; is a quinone biosynthetic process
